# podocyte foot

Organism: Rattus norvegicus
Source: Gene Ontology annotations
Aspect: cellular component
Evidence codes: IDA direct assay; ISO sequence orthology

A cell projection of a podocyte (glomerular visceral epithelial cell) forming a foot-like structure projecting from a podocyte primary projection, that wraps around capillaries of a renal glomerulus. Adjacent feet (pedicels) interdigitate, leaving thin filtration slits between them, which are covered by slit diaphragms.

Genes annotated directly (4):
- Cask (calcium/calmodulin dependent serine protein kinase): located in, IDA PMID:15994232
- Glcci1 (glucocorticoid induced 1): located in, IDA PMID:27174202
- Slc43a1 (solute carrier family 43 member 1): located in, ISO
- Thsd7a (thrombospondin type 1 domain containing 7A): located in, ISO

Identifier: GO:0098846
Synonyms: pedicel; podocyte foot process; secondary podocyte projection
Parent terms: is a plasma membrane bounded cell projection
